Organism: Xenopus tropicalis
Source: Alliance of Genome Resources disease annotations
Evidence codes: IEA electronic annotation

Associated genes (16):
- gcg (glucagon): implicated via orthology, IEA based on GCG (Hsa)
- ucp3 (uncoupling protein 3 (mitochondrial, proton carrier)): marker via orthology, IEA based on Ucp3 (Rno) | implicated via orthology, IEA based on UCP3 (Hsa)
- relb (v-rel avian reticuloendotheliosis viral oncogene homolog B): marker via orthology, IEA based on Relb (Rno)
- ucp1 (uncoupling protein 1): marker via orthology, IEA based on Ucp1 (Rno)
- calcb (calcitonin-related polypeptide beta): marker via orthology, IEA based on Calca (Rno)
- ccr2 (chemokine (C-C motif) receptor 2): implicated via orthology, IEA based on CCR2 (Hsa)
- mhc2-daa (major histocompatibility complex, class II, DA alpha): marker via orthology, IEA based on RT1-Da (Rno)
- ppargc1a (PPARG coactivator 1 alpha): marker via orthology, IEA based on Ppargc1a (Rno)
- slc4a8 (solute carrier family 4, sodium bicarbonate cotransporter, member 8): marker via orthology, IEA based on Slc4a8 (Rno)
- agt (angiotensinogen): marker via orthology, IEA based on Agt (Rno)
- il6 (interleukin 6): implicated via orthology, IEA based on IL6 (Hsa)
- kcnj11 (potassium inwardly rectifying channel subfamily J member 11): marker via orthology, IEA based on Kcnj11 (Rno)
- mfn2 (mitofusin 2): marker via orthology, IEA based on Mfn2 (Rno)
- slc4a2 (solute carrier family 4 (anion exchanger), member 2): marker via orthology, IEA based on Slc4a2 (Rno)
- ptprn2 (protein tyrosine phosphatase receptor type N2): implicated via orthology, IEA based on PTPRN2 (Hsa)
- sirt3 (sirtuin 3): marker via orthology, IEA based on Sirt3 (Rno)

Disease: prediabetes syndrome
A glucose metabolism disease that is characterized by blood glucose levels are high, but not high enough to be classified as type 2 diabetes.
Identifier: DOID:11716
Synonyms: prediabetes; prediabetic state; prediabetic states
Parent terms: is a glucose metabolism disease; is a diabetes mellitus
